SC-126 (TP53)
Homo sapiens, Harmonizome dataset NURSA Protein Complexes

Set type: protein complex
Association: protein-protein complex associations by identification of protein in complex recovered using IP-MS
Measurement: protein complex by immuno-precipitation followed by mass spectrometry

Genes (471):
ACAT1, ACLY, ACOT7, ACSL5, ACTB, ACTBL2, ACTC1, ACTG1, ACTL6A, ACTN4, ADAR, ADNP, AGAP2, AGL, AHCY, AIFM1, AIMP1, AKAP12, ALDH18A1, ALDOA, ALYREF, ANXA1, ANXA2, ANXA3, ANXA4,
AP1B1, ARCN1, ARF5, ARID1A, ATAD3A, ATAD3B, ATP1A1, ATP1A2, ATP2A2, ATP5F1A, ATP5F1B, ATXN2, ATXN2L, AZGP1, B3GLCT, BCAS2, CAD, CAND1, CAPN2, CAPRIN1, CAPZA1, CAPZB, CC2D1A, CCAR1, CCAR2,
CCT2, CCT3, CCT4, CCT5, CCT6A, CCT7, CCT8, CDC5L, CFL1, CHD4, CKAP2, CKAP5, CLIC1, CLTC, CLTCL1, CLUH, CNOT1, COPA, COPB1, CORO1B, CUL7, CUL9, CYFIP1, DAB2IP, DAP3,
DAZAP1, DBN1, DDX1, DDX17, DDX21, DDX24, DDX3X, DDX3Y, DDX46, DDX47, DDX5, DDX54, DDX6, DHX30, DHX9, DIS3, DLGAP5, DNAH5, DNAH7, DNMT1, DPF2, DRG1, DSP, DYNC1H1, ECPAS,
EEF1A1, EEF1A2, EEF1B2P3, EEF1D, EEF1G, EEF2, EFTUD2, EIF2S1, EIF2S2, EIF3A, EIF3CL, EIF3D, EIF3G, EIF4A1, EIF4A2, EIF4A3, EIF4B, ELAVL1, ENO1, ENO2, EPB41L2, EPRS1, EWSR1, EZR, FAM120A,
FARSB, FASN, FEN1, FLII, FLNA, FLNB, FLNC, FUS, G3BP1, G3BP2, GAPDH, GAPVD1, GARS1, GCN1, GFAP, GINM1, H1-2, H1-3, H2AJ, H2AZ2, H2BC6, H4C15, H4C4, HADHB, HDLBP,
HEATR1, HELZ2, HLA-A, HNRNPA0, HNRNPA1, HNRNPA2B1, HNRNPA3, HNRNPAB, HNRNPC, HNRNPCL1, HNRNPD, HNRNPDL, HNRNPF, HNRNPH1, HNRNPH2, HNRNPH3, HNRNPK, HNRNPL, HNRNPM, HNRNPR, HNRNPU, HNRNPUL1, HP1BP3, HRNR, HSD17B4,
HSP90AA1, HSP90AB1, HSP90B1, HSPA1B, HSPA1L, HSPA5, HSPA6, HSPA8, HSPA9, HSPB1, HSPD1, HSPE1, IARS1, IGF2BP2, ILF2, ILF3, IMMT, INCENP, KHSRP, KIF11, KIF21A, KIF5B, KIF5C, KPNA2, KPNB1,
LACRT, LARS1, LCN1, LDHA, LDHB, LIMA1, LMNA, LMNB1, LMNB2, LOC391722, LONP1, LRPPRC, LRRC47, MAGEB2, MAP4, MARCHF4, MARS1, MATR3, MCC, MCM2, MCM4, MCM5, MCM6, MCM7, MDM2,
ME3, MINK1, MISP, MPRIP, MTDH, MTHFD1, MTHFD1L, MVP, MYH10, MYH11, MYH14, MYH9, MYL12B, MYL6, MYL6B, MYO1C, MYO6, NMD3, NME2, NONO, NOP2, NOP56, NPM1, NSUN2, NUCLEOLIN,
NUMA1, NUP153, NUP155, NUP93, OFD1, OS9, PA2G4, PABPC1, PARN, PARP1, PCBP1, PCBP2, PCMTD2, PCNA, PDCD11, PDCD6IP, PDHB, PDIA3, PDIA4, PEX14, PEX5, PFAS, PFKM, PFKP, PFN1,
PGAM5, PGD, PGK1, PHB1, PHB2, PIP, PKM, PLEC, POLR1A, POLR1B, POLR1C, POLR1E, POLR1G, POLR2A, PPM1B, PPP1CA, PRDX1, PRH2, PRKDC, PRPF4, PRPF8, PRRC2C, PSMC2, PSMD2, PSMD3,
PSMD4, PSPC1, PTMS, PXN, PYCR1, QARS, RABEP1, RANBP2, RASAL2, RBM10, RBM14, RBM15B, RBMX, RECQL, RFC2, RPL10, RPL10A, RPL11, RPL12, RPL13, RPL13A, RPL14, RPL17, RPL18, RPL19,
RPL23A, RPL23AP5, RPL24, RPL26, RPL29, RPL31, RPL35, RPL36, RPL4, RPL5, RPL6, RPL7, RPL7A, RPL8, RPL9, RPLP0, RPLP2, RPS11, RPS13, RPS14, RPS15A, RPS16, RPS17, RPS18, RPS19,
RPS2, RPS20, RPS25, RPS27A, RPS3, RPS3A, RPS4X, RPS6, RPS7, RPS8, RPS9, RRBP1, RRP1B, RTCB, RTRAF, RUVBL1, SART3, SCGB1D2, SCYL2, SEMG1, SEPTIN9, SF3B1, SF3B3, SFPQ, SFXN1,
SHMT2, SLC25A3, SLC25A5, SLC25A6, SLC3A2, SLX9, SMARCA2, SMARCA4, SMARCA5, SMARCB1, SMARCC1, SMARCC2, SMARCD2, SMARCE1, SMC1A, SMC3, SMCHD1, SND1, SNRNP200, SNRNP70, SNRPA, SNRPD1, SNRPD2, SNRPD3, SNRPE,
SNRPN, SPECC1L, SPTAN1, SPTBN1, SRP68, SRPK1, SRSF3, SSB, SSRP1, STOML2, SUPT16H, SYNCRIP, TAF15, TARDBP, TARS1, TCOF1, TCP1, TFG, THSD7A, TKT, TLN1, TMOD3, TNPO1, TNRC6B, TOP1,
TOPBP1, TP53, TP53BP1, TPD52, TPM2, TPM3, TPM4, TPR, TRAFD1, TRIM25, TRIM28, TRIP12, TSLIG3A, TTLL12, TTN, TUBA1A, TUBA1C, TUBA3C, TUBA4A, TUBB, TUBB2A, TUBB2B, TUBB3, TUBB4B, TUBB6,
TUFM, U2SURP, UBA1, UBA52, UBE2S, UBTF, UNC45A, USP10, USP7, USP9X, VARS1, VPS35, WRNIP1, XRCC5, XRCC6, YBX1, YLPM1, YWHAZ, ZFR, ZFYVE16, ZYX
